Gene list: MP:0011400 lethality, complete penetrance
Species: Mus musculus
Database: Enrichr library MGI Mammalian Phenotype 2017
Set type: genes associated with a phenotype

Genes (23):
- Asxl1 (ASXL transcriptional regulator 1)
- Bmpr2 (bone morphogenetic protein receptor type 2)
- Clp1 (CLP1, cleavage and polyadenylation factor I subunit)
- Eif1a (eukaryotic translation initiation factor 1A)
- Erg (ETS transcription factor)
- Fbxw7 (F-box and WD-40 domain protein 7)
- Gad1 (glutamate decarboxylase 1)
- Gnao1 (guanine nucleotide binding protein, alpha O)
- Ikzf1 (IKAROS family zinc finger 1)
- Insm1 (insulinoma-associated 1)
- Itgb1 (integrin beta 1 (fibronectin receptor beta))
- Kdm4c (lysine (K)-specific demethylase 4C)
- Oca2 (oculocutaneous albinism II)
- Pax1 (paired box 1)
- Pfn1 (profilin 1)
- Picalm (phosphatidylinositol binding clathrin assembly protein)
- Plk3 (polo like kinase 3)
- Pkd1 (polycystin 1, transient receptor potential channel interacting)
- Ruvbl2 (RuvB-like AAA ATPase 2)
- Sfpq (splicing factor proline/glutamine rich (polypyrimidine tract binding protein associated))
- Tcf7l2 (transcription factor 7 like 2, T cell specific, HMG box)
- THUMPD3-AS1
- Vangl2 (VANGL planar cell polarity 2)
